# liver (part 2 of 3)

Organism: Homo sapiens
Source: Harmonizome dataset HPA Tissue Gene Expression Profiles
Set type: tissue
Association: gene-tissue associations by differential expression of gene across tissues
Measurement: gene expression by RNA-seq

1: A large very vascular glandular organ of vertebrates that secretes bile and causes important changes in many of the substances contained in the blood (as by converting sugars into glycogen which it stores up until required and by forming urea). 2: Any of various large compound glands associated with the digestive tract of invertebrate animals and probably concerned with the secretion of digestive enzymes. (BRENDA Tissue and Enzyme Source Ontology, BTO_0000759)

Low expression, continued:
RNASEH1, RCN2, ZNF696, AACS, MMS19, ABTB1, ZC3H18, SMIM5, COX19, FNDC10, ZNF211, RCOR3, TSSK3, PI4KB, WRAP53, CNNM4, GEMIN4, ANAPC2, TMEM185B, ZNF707, SAMD1, NBL1, MTCL2, FAIM2, UBTF,
SEC14L5, EXOSC10, ABRAXAS1, DYM, MAT2A, RWDD4, HSDL1, MLST8, OTUB1, VEZF1, CSMD1, MAP4K2, STK32B, DROSHA, BRD7, ATRIP, CD320, MAMSTR, PINLYP, EMSY, MRPL38, CNPPD1, RBM5, TUBGCP5, TTN,
TCERG1, YY1AP1, MCPH1, CREBBP, SRPK3, NPRL3, SPSB2, H4C16, RALGDS, RNPEPL1, KHNYN, ACOT8, RALGAPB, GNAS, RAB1B, NT5M, CHGB, GIGYF2, ADCY3, ENTPD4, ME3, CCNI, TUSC2, MROH1, HEATR6,
UBE2I, SLC41A3, LGALS3, CALCOCO1, RYR1, TSTD2, HACE1, MYEF2, TRMU, MAPKAP1, TRDMT1, NISCH, PCF11, NEK5, PXN, RHOT2, KMT5A, DYRK1B, UPF1, EGFL8, GYG1, ARPC4-TTLL3, MECP2, EIF3G, TP53BP1,
DRAXIN, ZSCAN9, FBXO9, CCDC174, CACNB4, DALRD3, FZD2, SLC38A5, TAS2R5, NCOA1, PNKP, TRIM16, ZNF106, PODXL2, USP20, UTP23, TMEM11, CBR3, PRMT3, DBNDD2, QARS, LINC01590, ABCC5, GDPD3, SLC52A2,
PROCA1, B4GALNT3, CAMSAP1, CTBP1, ZNF280B, CRLF1, ARRDC1-AS1, TRAPPC4, CHST10, PIGX, GPS2, FGF9, CC2D1A, KHDC4, MIGA2, LRCH4, ANO2, GOLGA6L10, DDX42, STX1A, ZNF703, GRIP1, EMD, ZNF280D, CLTB,
GNRH1, CRIP1, RCOR2, SLC6A8, BRPF3, LEMD2, ACTR10, KCTD13, TMEM178B, HMGN4, TMEM108, GCOM1, CAPN1, SIRT6, ILKAP, ZSCAN20, KIAA1614, TSGA10, C12orf75, INO80E, AGAP7P, CREBZF, ZNF701, SAP25, EEF2K,
EIF4ENIF1, ZNF543, KLC2, TTYH2, TBC1D3B, MAN2C1, DNAJC6, RPL15, SLC10A3, ZNF687, PPP4R1L, STARD9, ISY1, TBP, PFKFB4, ZNF432, PLXNA1, METTL3, NDUFB8, DMAP1, PPARD, DENND3, SSH1, TBC1D3F, PRDM8,
ADARB1, OSBPL3, TMOD2, AGBL5, PHF21A, VSIR, BTBD7, MAP7D1, IKBKB, GYS1, TIGD1, ICE1, PUSL1, KLHL26, LRRC1, SUGP2, HENMT1, CDPF1, WDR83, EXOC4, TBC1D32, GSN, EDN3, RALGPS1, EPC1,
CENPO, ZSCAN29, TSPOAP1, ATXN2L, MMGT1, SPATS2, GRK2, ZNF581, EFNA3, PAXX, AKAP8, PPP6R1, ST8SIA1, DLL1, EIF4E3, THAP3, DBN1, ANKRD54, TRMT6, NARF, PPAN, ZNF689, DPP6, ZMYM4, RIMKLA,
MLLT11, CEP83, FANK1, ZNF746, DRP2, ANXA11, PI15, EXD3, RNF212, RNF24, DUSP15, QTRT1, RBMS2, BORCS8, TMSB15A, TCF3, UBR1, MLXIP, DGKZ, MAP3K3, EVPL, GALNT10, LAMTOR1, DNAJB2, RPS6KA4,
SLC38A1, NAA10, LHX4, FBXO42, ZMIZ1, XPO7, ADD1, THAP11, KXD1, TTC21A, MORN3, PRDM10, RPL18A, SYNGR1, KMT2C, SAMD4B, ARFGEF3, ANKS1A, KCTD7, SLC24A5, MSH4, YWHAH-AS1, TNMD, RIMBP3, OR10AD1,
SYCE1L, RIMBP3B, RNF157, HTR1F, SKOR1, PPME1, DZIP1L, FAM181B, COL9A1, OSBP2, APH1B, TLL2, GNG4, ZNF157, GABRB2, ZSCAN23, SNAP91, TP53TG3D, FAXC, PRR12, EGF, GRPR, TBC1D22A, GPR21, RNF182,
WHAMM, VPS11, BTBD9, CC2D1B, KCNA2, IL17D, RIMS2, CHRNA7, MED23, FANCG, PIWIL4, PIK3C2B, POU3F1, ITPR3, C20orf144, EPN2, ZBTB47, ZBTB34, TLCD3B, PGAM2, DIRC3, KCNIP2, DCAF7, NEFM, CALCR,
IL11, TMSB15B, YPEL3, TSPYL5, PYGB, GPRASP1, PENK, ARHGEF17, POLA1, RBM4, LY6G5B, CSNK2A1, PDE6A, DPP8, FAAP100, SH2D7, LSMEM2, FNBP4, RPAP1, JMJD7-PLA2G4B, KCNC4, MGARP, DLX4, DLX5, CTRL,
TXNIP, FAM106A, TUBB4B, EEF2, XPNPEP1, CCAR2, GET3, LIN37, PLCB4, MSRB3, VPS9D1, DCAF15, GABPB2, KCNG1, RAB40A, ARHGEF10, ASPNAT, ECEL1, SH3YL1, SLC35F2, TCHP, WDSUB1, ZBTB17, VAX2, TNFRSF19,
BCAT2, RIMS4, AVPR2, AKR1B1, B3GALNT1, KANSL3, PTPRN, RBM39, MYOZ3, ZNF324, DUSP18, CACTIN, INCENP, TMEM130, TMEM65, CBX7, AMIGO3, SPECC1, UCHL1, MRPL10, CHMP1A, VPS16, TUBG2, PUM1, SPTBN5,
EXOC1, GAN, UCKL1, UVSSA, TBC1D25, CLK2, SNTG2, TRIM52, FRMPD3, CCDC12, LDLRAD2, FAM50A, MAP2K5, AGAP6, NLRP1, SNAPC2, LRRC47, AP5B1, KARS1, HOXC4, WDR46, MTMR2, PHC1, SLITRK4, SFR1,
PLCL1, GNA12, ZNF555, PLEKHM1, EHMT2, NUTF2, GPATCH8, CCDC43, ZNF256, TMEM121B, ZBTB32, PRMT2, KLHDC4, SNHG28, CCNDBP1, PPP6C, AP4S1, CATSPERH, HGS, PPIL2, ZCCHC3, CSKMT, CTC1, TSR1, ARL5C,
CCDC102A, EIF3L, BCL2, ZNF619, PPP1CC, ZBED4, RIMS3, ANKMY2, SLC48A1, MICOS13, SLC7A6OS, RAB40C, ATP5MGL, PLIN3, HIRA, TCEANC, RPS6KA5, EBF2, NUP133, CIC, UNC79, SPEG, BRD10, PCGF3, FAN1,
HNRNPUL2-BSCL2, VGLL4, MAP3K10, ZBTB3, SMIM29, FUBP1, C19orf44, IFI27L2, JARID2, ZC3H6, NCOA5, KCNS1, ALKBH4, GPANK1, RASGRF2, RRAGB, GPR27, DUSP22, TTLL3, GNAL, MYO1H, INKA1, PPM1J, DBF4B, TSEN15,
MAP2K2, PIK3CB, CCND3, RPIA, CAPN2, MYL4, MRGBP, KAT7, NDST2, BICRAL, SYT3, VPS8, BACE2, TBKBP1, GLIS1, HOMER3, GGA2, SERPINB6, CCNJ, ZNF839, THBS4, PDLIM4, HNRNPA1, WDR41, JAKMIP3,
MTHFSD, TMEM50B, NAA25, RBM48, PTPN5, GPSM1, PLCG1, CACNB3, TSPO, NPLOC4, ADAD2, SNRPA, KPNA6, KBTBD12, PPP3CB, KIT, MKS1, NFATC4, KLHL22, NIPSNAP3B, ZNF354B, TMEM131, USP49, RPL22, BAG5,
ZNF85, CDRT4, SIRAL2, CMTM4, AQP5, FBXO24, PPWD1, SBK1, ZNF517, PDLIM7, SEC22C, DNER, KLHL38, SYNGR2, ZNF195, TSPAN5, SCN3A, ZNF461, ARHGAP19-SLIT1, VANGL2, ZNF276, CARS2, ZNF835, PIP5K1B, DGKQ,
NRXN3, CHRNA3, CARD14, CCT4, VMAC, DPYSL4, HNRNPLL, NKAIN1, GTF3C1, NOL12, BCL2L2-PABPN1, STX16, ZFC3H1, ZNF48, KCNK9, ADGRG1, PLP2, ATXN7L3, OLA1, CD34, BHLHE41, CCNA1, ZNF565, BTBD18, CCDC134,
FAU, PTGES2, PPFIA4, UBE2A, TMEM119, ZNF502, GIT2, TADA3, CAPN9, TLE4, ATG9A, RBM10, RNF34, YBX3, ARHGEF2, KCNQ4, CORO6, CHTF18, DRG2, SPOCK1, STK33, TNFRSF25, SELENOW, RASD2, TRAF5,
CCDC137, ADAM32, C2CD5, FAM131A, SLC6A6, CRABP1, CCN3, TENM4, TMTC2, GDF11, TSC22D3, ATAT1, ZNF416, MSTO1, TMEM221, NCBP3, ZBTB39, DNM1, ZNF296, SHISA2, ANKRD34A, SFXN3, ZNF185, TBC1D3H, CHRFAM7A,
GAK, TMUB2, ZNF337, LMNB2, IFT140, ELOVL4, UBE2G2, CKB, RPS3A, BMP8B, KCNQ3, TESK1, ZNF669, SPATA2, ZNF346, CMTR1, FIG4, RBMX, DUSP12, ANKRD13D, PLAG1, GNG7, TACR1, CRB2, EFCAB7,
ING5, PCNX2, CEP128, HDGFL3, ECPAS, LRRC41, PIGG, RNF112, TANC2, TRMT2A, CPEB1, SLC25A35, HCFC1R1, ZBTB4, ZNF821, TSR3, BMP7, FGFBP3, KMT5C, STK24, WDR20, TSPAN14, SCX, SLC25A6, GBGT1,
STK32C, GBA2, DYNLT2B, TMEM101, NMB, DUSP7, ZNF430, MAGED4B, POLR2B, TRPC6, CELF2, SLCO4A1, NIBAN1, ENGASE, PFKM, FAM219A, TIMM17B, SMYD5, ZC3H3, MN1, DIDO1, ZNF83, MATN3, MAP6D1, CLCN6,
ZMYND10, RBSN, TRAK1, NAE1, ARMC2, C6orf89, NAT14, NTNG1, CUL7, SNX19, TAX1BP3, TPO, DNAJB12, B4GALT3, CHRDL1, FBRSL1, CHODL, SPRING1, SLC35F3, MTF1, SHISA6, TRIM39, TREX1, PNISR, SFI1,
AARD, LIMK2, ROBO3, CNR1, MTCL3, GNPTAB, RPL13, XPO4, SPIN2B, TUBA1A, PSORS1C1, ARGLU1, EXTL1, BAK1, PPP2R3B, DHX40, TOMM40, STAT5B, PHF21B, NFYC, BRSK1, FKBPL, HOXD3, GLB1L3, CA4,
NDUFS8, PLCB3, LSM11, GRIA4, MAPK11, AGTPBP1, CLASRP, EOGT, MZT1, PYGO1, DGCR2, USP54, HPCAL4, FOXD1, ZNF16, MICAL1, MYZAP, KLHL36, BNC2, LIN9, CYTH2, DYRK1A, SLC6A17, BCLAF3, EXOC8,
AP4B1, TMEM8B, PCYT1B, SH2D3C, PTGES, ATP6V1H, CPNE1, GAL3ST4, TMEM216, ITPKB, PPP1CB, RPS6KC1, CLEC16A, ATP8A1, DCLRE1C, PAM, SARS2, MOB4, ZNF174, STOML1, ZNF383, DNAH10, DNM3, PCNT, INPP5A,
ZNF133, TMEM132A, UBE2Q1, ACSBG1, CHST5, SF3A2, POFUT2, SYT11, MSS51, KCTD18, RBPJ, TIA1, ATF7, ARF1, CFAP44, RHOT1, ATXN7L2, ZNF788P, ADAM11, ROR1, BICRA, PLEKHG5, SGF29, NAA80, LRRC75A,
GLI4, TNFSF12, HSF2, UBAP2L, SYNGR3, ERCC2, NR1H2, SFT2D1, SLC26A6, MNT, CTNNA2, RNF113A, SETD4, MGAT5, ANXA2R, TTLL10, HRAS, ATG4B, ZFYVE26, RBM33, TEX261, HPDL, ZBTB25, ATOSB, PKNOX1,
GTF3C5, ZRANB2, TIGD7, MFGE8, PRELID3A, NDP, POLR2M, SRRM1, UCP3, INTS6L, COCH, CPSF1, APCDD1L, FLCN, ATP6V1G2, TRRAP, RIC8A, SST, HK1, BEGAIN, RPL35, MCM8, VPS37B, CAMK2G, SLC71A2,
SLC7A1, IL12A, UBE3C, CHAF1B, CTXN1, EIF3D, CHD2, WSB1, ENTPD6, CDK2AP1, PSME3IP1, EID3, ZDHHC13, CD200, ZNF713, COL24A1, ITGAE, DBR1, ZBTB35, DNAL4, MIR646HG, ZNF813, CLCN7, ERC2, SCN2B,
KIF5C, ZNF486, ANAPC1, ATG13, ELAPOR2, LRIG2, COMMD5, PRPF8, EHMT1, PIGF, LRP10, CACNA1F, C11orf68, SLC29A2, STX16-NPEPL1, CCZ1B, TSPAN2, C15orf40, DCTPP1, RPL8, TRIM17, CSGALNACT1, EXOG, PTPRZ1, TSC2,
GLS, NEMF, APPL2, BRF1, HAUS5, DDX20, ZNF98, SCRN1, SLF2, NME6, CCIN, VPS28, PTK7, PRRT2, UBR7, UQCC4, FCHSD1, TIMM29, VDAC2, C6orf47, CEP95, SLC2A5, SCAI, ANAPC7, APOD,
PTCD1, ARMCX6, ITGA6, PCID2, KCNB2, ACIN1, CERCAM, UFC1, BZW2, NDRG4, CDK5R1, MARF1, CERK, ELMOD3, AP5Z1, RTRAF, TMEM63C, EFHC1, ZBTB6, DNM1L, KDM3A, MAP3K4, STK39, FNTB, ANKAR,
ARF5, ZNF773, VLDLR, ITGB1BP1, SEMA4F, PLEKHJ1, ARHGEF1, RIN2, CASQ1, RNF166, ZNF398, PHETA2, SAFB, FAM156A, ZNF781, UAP1L1, TCEAL3, MC1R, CSNK1G1, ZNF92, USP39, R3HDM4, ZNF681, ZNF492, ZKSCAN8,
RNF220, TATDN2, SUGP1, RGMA, LAMTOR4, TAF7, MYOZ2, CCDC163, ULK2, FAF1, HP1BP3, PTOV1, IGDCC4, PAFAH1B1, UXS1, ZNF17, HAT1, MMP11, NCOA6, RPS6KB2, H4C8, ZNF518B, SYNGAP1, DMTF1, ASH2L,
RNF38, ZNF132, RPP30, DNAJC7, RPS13, BOC, RPL10, TMEM229B, RIBC1, DNAH17, SAFB2, CDRT15P3, TCEANC2, SLC39A10, STEEP1, MAST2, ENTREP1, ARHGEF7, UBN2, ZNF300, RPS21, BABAM1, ZNF439, COPS7B, SURF6,
ATP6AP1, UNC45A, ATG14, ZSCAN12, XAB2, NPHP4, FAM220A, PRDM15, WDR54, PARM1, TLR9, CTU2, MBTPS1, MRPL9, PPP1R2, HPS4, ANKRD36, PRMT2IP, DR1, ZNF436, IFT57, RTF1, CSTF2T, FERRY3, BRMS1,
PTPDC1, VENTX, SPIN2A, RYR3, ZNF525, SKIC3, TRAF3, SVOPL, TPTE2, MYCBPAP, KRABD2, SCNM1, RBM15B, DMRTC1B, ENTPD3, SUCO, PMEPA1, HEATR5B, ITIH5, TRIM32, TUBA3D, TMEM107, HARS2, ERV3-1, PLA2G4A,
KATNIP, RALBP1, MTCH1, NUDT2, P2RY4, OSBPL2, RPL14, STK32A, SSPN, ALYREF, ARFGAP2, DMRTC1, TSSC4, NAP1L4, PRKCD, SERPINI2, PRPH, MON1B, CPNE9, NPPC, OLFML2A, LURAP1, PSMA1, PPIL6, GALNT7,
DEFB124, RTL8B, CREG2, ADD2, ZNF737, LRP8, SRP68, SERTAD4, BTBD6, KLF8, POLI, IK, CDK5RAP1, ZNF514, SLC9A5, FHL5, PODXL, UBA1, TCP11L2, SCAMP4, WDR45B, PAPSS1, PTHLH, UBE3B, ITGA3,
DOK1, ZNF576, FAM27B, ACYP1, TMED3, CPLANE2, RASL12, ZNF454, PCDHA2, SUPT20H, LRFN5, ZNF100, ARMCX2, B3GAT3, HNRNPUL2, NRBP1, EIF2B5, ADNP2, CAMLG, JAG2, WDR55, PANK4, WWP2, HOXD4, ADPRS,
UBA2, PROSER3, BEX4, UNC119, CCDC78, MARK1, SPARCL1, TBC1D26, EIF3E, TRAF3IP2, SMYD4, PRICKLE3, ZNF362, MINK1, PPP1R3E, ZNF8, PRPF3, EXOSC1, RBM6, ZNF618, SLC26A4, KPNA5, CGRRF1, PCDHGA1, PUF60,
ACLY, LINC01550, EIF3B, DLGAP4, GULP1, ANKRD36C, GPR68, ZNF449, RBX1, MINAR1, CAB39, SEMA3G, CCNG2, IFT52, RAPSN, PWP2, SPRY3, NOTCH3, SHC3, PDE4A, IFT172, NARS1, PML, NXPH3, VWF,
EIF2B4, POLG, ZNF665, STPG1, RPA1, TRIM3, AIRIM, SGSH, MVB12A, SMIM10, TBCB, GDPD1, CHST3, GRIK4, SH3GLB1, TTBK2, RPL19, LRRC57, ARNT2, HDAC11, GPR161, FUNDC2, NEXMIF, LDHB, RPS12,
SH2B2, RPS10, NEDD1, SRRM2, CCDC85A, TBC1D16, GOLGA8T, CLEC2L, PIK3IP1, KDM4C, EEF1G, POLR2J3, NAGPA, TBX6, IRAK1BP1, VSTM5, URB2, IRGQ, USP4, BOP1, TMEM243, S100A3, RTF2, TESMIN, NACC1,
PTP4A3, TCP1, ENOX1, RGPD3, NUDT3, SMARCD1, ZNF285, AGAP4, NSG1, P3H4, SH3RF3, SUN1, SLITRK5, RIMBP3C, GLG1, PKNOX2, SESN1, GLMN, ZDHHC3, HERC6, TRIM46, PELI3, COL16A1, ALMS1, KIAA0753,
PTPN14, DAPL1, ACE, TMEM250, TRIM11, ATN1, NKPD1, SART3, CNKSR1, MPV17, WDR90, ASIC1, ZNF521, FARSB, CCSER1, SLC25A14, RBM34, SLC37A1, TTC34, ZNF501, CHPF2, CRTC3, PLEKHN1, TRAM1L1, DNAJB6,
CWC27, SALL2, RPS16, LVRN, WDR73, TET1, LAYN, ZNF845, CFAP119, IKZF5, LANCL3, CDH26, ITGB3BP, CDKN1C, VAMP3, FBXO30, DYNC1I1, RPUSD4, RASA3, ENO2, FUS, RAPGEF3, KCNK12, SPIDR, RPS4X,
IQCB1, TUB, RPS2, UIMC1, U2SURP, FRMD3, TMEM87A, GOLGA2, SLC24A3, CFAP54, CLIC5, KLHL33, NACC2, FBXO41, TOGARAM1, ATP1A4, RGPD6, AFAP1L2, INTS3, RIC3, TAF1D, FRMD8, KATNA1, RGPD4, CCDC6,
SYP, PRPF6, E4F1, RPS11, TRIP10, DMAC2, VTI1A, AIF1L, NUDT18, SLC12A9, EMC8, AMIGO1, PRPF40B, COL9A2, EWSR1, FRZB, PAPLN, DNAJC25-GNG10, F13A1, PDAP1, CEBPZOS, FAM117B, CDH10, ZNF112, ODF2L,
MYCN, ADAM33, HUWE1, TRIO, ASPRV1, TFPT, ESR2, STXBP1, CLIP2, MAGED4, NUP62, SAXO6, HES5, RPS7, MAP4K5, ZNF620, BRAP, LUZP1, PACC1, SUSD6, ZNF587, RPL10A, THAP7, ANGPTL5, FAM171B,
TRAPPC2L, GNB2, NDN, HECTD4, IFT80, SLC16A8, ZNF891, ZNF90, CALHM2, PIP4K2C, VEGFB, SH3BGRL, DHX38, HERC3, NPIPB3, R3HCC1, HSFX1, SCAPER, HAUS2, DDX41, ZNF317, NPDC1, NLGN2, MOSPD1, PTGES3L,
SRGAP1, DNAJC24, ZNF776, MTERF4, ATL1, ARMCX1, MBD3, TMEM18, ELAC2, ASMT, POLR2A, KLHL7, THAP2, ATF6B, ZNF655, ARB2A, IGFBP6, H4C14, NME9, SLC7A11, FLII, TEPSIN, MPL, CDH22, DCAF5,
BCAN, SNCG, CCND2, TAF3, YWHAQ, MACROH2A1, RGPD8, MSANTD2, USP45, TULP4, RPL18, IPO9, EIF3K, ANKRD33B, ACAP3, HRH2, MYO5A, AK9, TAB1, PXK, SWT1, HSFX2, USP11, CFAP184, KCNH2,
LRRK1, EIF2B1, SON, CEP290, HMBOX1, COG7, FAM120A2P, PLXNC1, RSKR, NUP107, YJU2, APBA3, STAT5A, SHC4, FBXW9, KLHDC8A, ZNF395, MELTF, ZNF154, DLEU2L, RNH1, NAP1L1, SRRM3, TUBGCP4, TIAM2,
JHY, CD70, TNNT3, PDE7A, TMEM237, KAZALD1, NHLRC4, NIBAN2, NME1-NME2, CSDE1, KLHDC3, EXOC6B, TRNAU1AP, JRKL, DLG5, TMEM79, UBA3, INTS15, ICAM5, RPS20, CDR1, CERS5, DET1, RPS8, CUL9,
MAPT, CC2D2B, KANSL1, COX4I2, G6PD, ANAPC4, HDAC2, ISCU, DAB2IP, PRMT5, RPL17, ZFP30, ADD3, SV2A, TM6SF1, RPRD1A, DEDD, RABL2B, PPP2R1A, FOXS1, PIP4K2B, ARAP1, NAT9, SNRPD2, THOC5,
TLR5, PYCARD-AS1, PLCD3, SNRNP200, LCNL1, MIS18BP1, ENDOD1, ZBTB24, MICU2, POGZ, JAG1, DUSP26, TOX4, DPH1, GTPBP1, ZNF117, PAPOLG, SENP7, PI16, STXBP3, CHFR, MSL3, HTATSF1, ZNF699, UGT8,
WBP11, BBS7, NECAP1, RPLP0, NELL1, ZNF841, TTLL5, ZNF347, GRK3, TSSK4, ZNF808, EIF2A, TMEM165, GADD45GIP1, PRP4K, LRRN2, LFNG, RPL7A, STUB1, CDKN1B, SPPL3, HIPK1, KIF2A, ATP8B2, ARPIN,
MAGEE2, ADCYAP1R1, ZNF606, RBM11, ZNF385C, NPIPB11, ZRSR2, FAM171A2, ASAH1, SLC26A2, SP4, PACRGL, CACNA1C, BBS5, CPT1B, NAT10, SMG8, IGDCC3, TMEM35A, SBSPON, CTCF, ARHGAP28, EIF4G2, CPSF7, HS3ST1,
BMAL1, AKNAD1, PA2G4, SERINC4, DENND6B, CEP164, GLI2, COPG2, ABCF2, HPS1, NAA35, MRS2, ARMC8, ECT2L, PPP2R2B, RPS5, ADRA1D, ZC3H10, SEZ6L2, RASA1, PHKB, SMAD2, TSLIG3B, NPIPB5, OSGEP,
SCFD1, USP44, ARIH2, ABCG1, DDX27, PSPC1, WDR13, SYNRG, FAM13C, ZNF695, RSL1D1, PIGQ, SPDL1, DNAJC9, ZNF879, PBXIP1, NAPB, HAUS7, GTF2F2, ARHGAP44, FAM107A, SMTNL2, HAUS3, TMEM132B, RHBDF2,
EHD2, POM121, SNX12, MAPK12, RNF4, ZNF614, TDRD5, DDR1, PCBP4, UBE2L3, DIS3L, LOXL1, ABHD17A, NKAPD1, SLC9A6, C1orf122, MEGF8, ATP6V1E1, ZNF639, METTL4, POLR3F, PHF20, DDB1, ELAVL2, SGTA,
SLC10A4, MYO15B, RBMX2, ARK2N, CBX2, POLG2, GK5, FARSA, CEP295, GOLGA8K, UNC5B, DCTN5, WFIKKN2, ZNF708, DNTTIP1, PCDHB2, BCR, ABCC4, RFX7, RNASEH2B, ZNHIT3, ZBED8, RPL27, QRICH1, CCDC77,
CENPL, FZD7, AMD1, WDR82, NECAB1, RAI2, HIF3A, NDST1, RNF10, C2CD2L, TPM2, RPL5, GAB2, OTUD6B, ASXL2, RBM26, INPP5J, PSMD9, RGS10, CCDC142, ANKDD1A, OR51E2, SERAC1, LMX1B, PHF12,
GLTP, ZCCHC17, ZNF586, CDH20, ZNF382, COPS4, PTCD3, SMARCAL1, ZNF404, ZFR, ZNF557, PLA2G4B, LINC01560, CNOT7, PCDHB3, NRG2, TCF25, PHIP, COL15A1, DCLK1, ORAI2, CCDC186, RNMT, FMC1-LUC7L2, OLFML2B,
SPTLC1, MEPCE, ZBTB49, POLR3A, RXRB, PDCL3, FMNL3, RBM8A, BECN1, PRKX, DHX35, PYGO2, MAPRE1, FZD3, ZNF263, DUT, SCUBE2, IL17RD, RPL37A, PIAS1, SMURF2, RAB11FIP3, DDA1, MBD5, TUBG1,
EXD2, MAN2A2, PKN1, AKR1E2, ZNF816, CLASP2, AKAP10, NUTM2G, SOSTDC1, MPIG6B, PIH1D1, PRKRA, MPP3, GGN, GPATCH3, PDZD4, TFAP2E, PHLDB1, ZNF468, ARAF, TXNL4A, FSTL4, HOXD1, DCUN1D2, ATMIN,
WIPF2, RPL36A, SAMTOR, ZNF35, ZNF407, SMARCB1, RAB9B, ZNF789, ZNF20, PISD, RBM23, GPKOW, DDX6, RUVBL2, RSRP1, TINF2, CCDC74B, TFDP1, CDC16, PHF19, MMEL1, RDH13, ZNF250, CA5B, U2AF2,
SNRNP27, LPAR1, RBM22, ZNF709, NUDT11, EML2, LNPEP, RPL13A, SUMO3, SELENOM, ZNF219, TENM3, METTL25, MCOLN3, NSA2, ZNF625, RNF41, TEX12, SSU72, WDR4, TRAPPC12, C1orf159, SPATA33, BMS1, KMT2E,
UQCC6, JAK2, FAM199X, WHR1, BTBD3, HNRNPA1L2, RSL24D1, MVB12B, MAML2, ANXA3, RAI1, SZRD1, MRTFB, ETAA1, TRERF1, ATP6V1F, WAC, HNRNPH3, ZNF764, CRTC1, CYTL1, IDH3B, FAM187A, RPGR, TRMT2B,
TUBAL3, FAM27C, NUDT21, FAM13B, DPEP1, TRIOBP, ATP6V1G2-DDX39B, ZNF519, ZNF575, SOX8, ZNF791, BBS2, KIF7, STN1, ESYT2, SMAP1, ADCY6, M1AP, SARM1, LBH, SRP14, WDR75, VMA22, RPL23A, PCNP,
MYSM1, CENPP, USP53, CDC42EP3, PRRT4, WDR27, ITGA2, CCM2L, ARHGEF25, KLK1, FAM156B, GAS7, INKA2, PYCR1, PRRG3, EOLA1, ZNF415, PPP2R2C, HSPA12B, ZNF304, ZNF2, LIX1, KTI12, REV1, TMEM43,
HCG27, HTT, RANGRF, ZNF777, LRRIQ1, RPRM, SLC4A1AP, ZNF134, PRRX2, CDK5RAP3, CABP1, XXYLT1, ATAD3A, AGAP1, ZNF530, ANKRD2, KCNK2, MPG, MIIP, WBP1, LRRN1, TGS1, CCDC157, PMP22, LPCAT2,
ZNF302, FRMD5, TOP3B, DENR, NRIP3, CAPZB, UTP11, ATP5MC2, BOD1, AP2B1, RFX5, PPFIA1, VASH1, KMT2A, ZNF510, UPF3B, SYNDIG1, RAB35, TFEB, UBE2D2, BAG6, PYGM, PCMTD1, RBM4B, B3GAT2,
KLHL14, MOB3A, NVL, CEP20, SLC4A8, NPIPB4, RABGAP1, KCNT1, RAD1, CDYL, KDM5B, CCNL2, PAQR8, ARHGEF9, TTC9B, IFT27, CELSR3, NBPF3, GABRA2, LRRC43, AGTRAP, C14orf93, MTRF1L, DNAJC18, CRYZL1,
SLC30A8, VPS33A, MRAP2, KCTD12, SPATA20, MATCAP1, JMJD7, SLCO1C1, PIGT, HSPBP1, KCNRG, PWWP2B, PCSK7, TTC7A, MXRA8, PTPRA, ARFRP1, MED16, RCE1, PCSK1N, KL, PRRX1, TAF15, INO80D, PABPN1
